Myeloid neoplasm
Homo sapiens, DisGeNET, all sources

UMLS: C2939461
Class: Neoplastic Process

Score 0.1 to 0.3 (1):
- EGR1 (early growth response 1)

Score below 0.1, mostly text-mined (61):
RUNX1, PDGFRA, TET2, ETV6, FIP1L1, ABL1, PDGFRB, PTPN11, U2AF1, ASXL1, BCR, ZFP36L1, CD6, CD38, CEBPA, CSF1R, CSF3, DNMT1, EPHB2, ETF1, MECOM, EVI2A, FGR, FOXM1, FLT3,
GATA2, NR4A1, HNF4A, HOXA10, IL9, JAK2, JUN, KIT, SMAD5, MEFV, RAB8A, MET, KMT2A, MYBL2, NPM1, NUMA1, PAFAH1B1, PIK3CG, PIP4K2A, MAPK1, RPN2, SRSF2, STAT5B, TFAP2C, WT1,
YWHAE, NR4A3, SF3B1, CCDC28A, ZMYND10, DDX41, BCOR, BCORL1, PHF6, PRR14L, CCDC88C
